Gene list: Micro L1-6 Tyrobp Cd74 (id:421)
Species: Homo sapiens
Database: Enrichr library HuBMAP ASCT plus B augmented w RNAseq Coexpression
Set type: marker genes of a cell type
Resource: https://hubmapconsortium.github.io/ccf-asct-reporter/

Genes (99):
AIF1, ALOX5AP, AOAH, APBB1IP, ARHGAP30, ARHGAP9, BIN2, C1orf162, CD180, CD244, CD300A, CD300LF, CD48, CD53, CD84, CD86, CLEC12A, CR1, CSF1R, CSF3R, CTSS, CX3CR1, CXCR2P1, CYBB, CYTH4,
CYTIP, DOCK2, DOK2, EVI2A, EVI2B, F13A1, FCER1G, FCGR3A, FGD2, FGL2, FGR, FPR1, GAPT, GIMAP4, GIMAP5, GIMAP6, GIMAP7, GIMAP8, GMFG, GPR65, HAVCR2, HCK, HCLS1, HLA-DRA, IGSF6,
IKZF1, IL10RA, IL16, IRF8, ITGAL, ITGAM, ITGAX, ITGB2, JAML, LAIR1, LAPTM5, LCP2, LILRA1, LILRB2, LRRC25, LST1, LY86, MNDA, MPEG1, MS4A14, MS4A6A, MS4A7, MYO1F, NCF1, NCF1B,
NCF1C, NCF4, NCKAP1L, P2RY12, P2RY13, PARVG, PIK3CG, PLEK, PTPRC, RGS18, RNASE6, SASH3, SELPLG, SIGLEC9, SLA, SNX20, SPI1, TAGAP, TIPE2, TLR7, TLR8, TREML1, TYROBP, WDFY4
